N-acetylgalactosaminide beta-1,3-galactosyltransferase activity
Danio rerio, Gene Ontology annotations

Catalysis of the reaction: an N-acetyl-alpha-D-galactosaminyl derivative + UDP-alpha-D-galactose = a beta-D-galactosyl-(1->3)-N-acetyl-alpha-D-galactosaminyl derivative + UDP + H+.

Identifier: GO:0016263
Synonyms: glycoprotein-N-acetylgalactosamine 3-beta-galactosyltransferase activity
Parent terms: is a UDP-galactosyltransferase activity; is a beta-1,3-galactosyltransferase activity; is a catalytic activity, acting on a glycoprotein
Aspect: molecular function
Evidence codes: IBA biological aspect of ancestor; IEA electronic annotation; ISS sequence or structural similarity

Genes annotated directly (4):
- c1galt1a (core 1 synthase, glycoprotein-N-acetylgalactosamine 3-beta-galactosyltransferase 1a): enables, IEA
- c1galt1b (core 1 synthase, glycoprotein-N-acetylgalactosamine 3-beta-galactosyltransferase 1b): enables, IEA
- c1galt1la (core 1 synthase, glycoprotein-N-acetylgalactosamine 3-beta-galactosyltransferase 1, like a): enables, IEA; ISS; IBA
- c1galt1lb (core 1 synthase, glycoprotein-N-acetylgalactosamine 3-beta-galactosyltransferase 1, like b): enables, IEA; ISS; IBA
